regulation of megakaryocyte differentiation (GO:0045652)
Homo sapiens, miEAA, GO Annotations indirect mature

microRNAs (104):
hsa-let-7b-5p, hsa-let-7c-5p, hsa-miR-106a-5p, hsa-miR-106b-5p, hsa-miR-10a-3p, hsa-miR-1279, hsa-miR-130a-3p, hsa-miR-130b-3p, hsa-miR-135b-5p, hsa-miR-1468-3p, hsa-miR-148a-3p, hsa-miR-148b-3p, hsa-miR-152-3p, hsa-miR-17-5p, hsa-miR-186-5p, hsa-miR-1910-3p, hsa-miR-19a-3p, hsa-miR-19b-3p, hsa-miR-20a-5p, hsa-miR-20b-5p, hsa-miR-21-5p, hsa-miR-214-3p, hsa-miR-218-5p, hsa-miR-223-3p, hsa-miR-23a-3p,
hsa-miR-25-3p, hsa-miR-2682-5p, hsa-miR-26b-5p, hsa-miR-301a-3p, hsa-miR-301b-3p, hsa-miR-30a-5p, hsa-miR-3135a, hsa-miR-3180-5p, hsa-miR-32-5p, hsa-miR-33a-5p, hsa-miR-33b-5p, hsa-miR-34a-5p, hsa-miR-34b-5p, hsa-miR-34c-5p, hsa-miR-3613-3p, hsa-miR-3616-5p, hsa-miR-363-3p, hsa-miR-3662, hsa-miR-3666, hsa-miR-367-3p, hsa-miR-378a-5p, hsa-miR-3914, hsa-miR-3919, hsa-miR-3925-5p, hsa-miR-4295,
hsa-miR-4311, hsa-miR-4330, hsa-miR-449a, hsa-miR-449b-5p, hsa-miR-449c-5p, hsa-miR-454-3p, hsa-miR-4668-5p, hsa-miR-4756-3p, hsa-miR-484, hsa-miR-488-3p, hsa-miR-499a-3p, hsa-miR-505-3p, hsa-miR-519a-3p, hsa-miR-519b-3p, hsa-miR-519c-3p, hsa-miR-519d-3p, hsa-miR-519d-5p, hsa-miR-520a-5p, hsa-miR-525-5p, hsa-miR-526b-3p, hsa-miR-539-5p, hsa-miR-548ae-3p, hsa-miR-548ah-3p, hsa-miR-548aj-3p, hsa-miR-548aj-5p,
hsa-miR-548am-3p, hsa-miR-548an, hsa-miR-548aq-3p, hsa-miR-548aw, hsa-miR-548az-5p, hsa-miR-548f-5p, hsa-miR-548g-5p, hsa-miR-548j-3p, hsa-miR-548t-5p, hsa-miR-548x-3p, hsa-miR-548x-5p, hsa-miR-5681a, hsa-miR-5700, hsa-miR-573, hsa-miR-574-3p, hsa-miR-617, hsa-miR-6505-3p, hsa-miR-6511a-5p, hsa-miR-6730-5p, hsa-miR-6808-5p, hsa-miR-6893-5p, hsa-miR-6895-5p, hsa-miR-7844-5p, hsa-miR-877-3p, hsa-miR-92a-3p,
hsa-miR-92b-3p, hsa-miR-93-5p, hsa-miR-940, hsa-miR-98-5p
